Organism: Homo sapiens
Source: miEAA, NPInter mature

microRNAs (1):
hsa-miR-106a-3p

microRNA set: RP11-534G20.3
